Set: 12067990-Table3
Species: Homo sapiens
Database: Harmonizome dataset GeneSigDB Published Gene Signatures
Study: PMID:12067990
Link: http://genesigdb.org/genesigdb/signaturedetail.jsp?signatureId=12067990-Table3
Set type: PubMedID
Association: gene-PubMedID associations by PubMedID of publication reporting gene signature
Measurement: association by data aggregation

Genes (15):
CASR, CEBPD, FDFT1, GBE1, HGD, IMPA1, MAP4, MCM4, RPL24, RPL32, SDC2, SST, TGFBR2, VIPR1, ZNF7
